MPPE1 (Homo sapiens): relations recorded in curated interaction databases

MPPE1 interacts with ABCA3 (IntAct/BioGRID) [PMID 28514442, 33961781]; ADAM10 (IntAct/BioGRID) [PMID 28514442, 33961781]; ALG12 (IntAct/BioGRID) [PMID 28514442, 33961781]; ALG9 (IntAct/BioGRID) [PMID 28514442, 33961781]; AMIGO1 (IntAct/BioGRID) [PMID 28514442]; APEX1 (BioGRID) [PMID 28986522]; ATF6B (IntAct/BioGRID) [PMID 28514442, 33961781]; B4GALT7 (IntAct/BioGRID) [PMID 28514442, 33961781]; BACE2 (IntAct/BioGRID) [PMID 28514442, 33961781]; BPNT2 (IntAct/BioGRID) [PMID 28514442]; BTN2A2 (IntAct/BioGRID) [PMID 28514442, 33961781]; CANX (IntAct/BioGRID) [PMID 28514442, 33961781]; CCPG1 (IntAct/BioGRID) [PMID 28514442, 33961781]; CGRRF1 (IntAct/BioGRID) [PMID 28514442, 33961781]; CHPF2 (BioGRID) [PMID 33961781]; CHST12 (IntAct/BioGRID) [PMID 28514442, 33961781]; CMTM4 (IntAct/BioGRID) [PMID 28514442]; CNTNAP3B (IntAct/BioGRID) [PMID 28514442]; CSGALNACT2 (IntAct/BioGRID) [PMID 28514442, 33961781]; DHFR2 (IntAct/BioGRID) [PMID 28514442, 33961781]; DIPK1A (IntAct/BioGRID) [PMID 28514442, 33961781]; ECEL1 (IntAct/BioGRID) [PMID 28514442, 33961781]; EDEM1 (IntAct/BioGRID) [PMID 28514442, 33961781]; ENTREP3 (IntAct/BioGRID) [PMID 28514442, 33961781]; ERMP1 (IntAct/BioGRID) [PMID 28514442, 33961781].
MPPE1 interacts with EXT1 (IntAct/BioGRID) [PMID 28514442, 33961781]; EXT2 (BioGRID) [PMID 33961781]; EXTL3 (IntAct/BioGRID) [PMID 28514442, 33961781]; FAM234B (BioGRID) [PMID 33961781]; FKRP (IntAct/BioGRID) [PMID 28514442, 33961781]; FRMD5 (BioGRID) [PMID 33961781]; FUT8 (IntAct/BioGRID) [PMID 28514442, 33961781]; FZD2 (IntAct/BioGRID) [PMID 28514442, 33961781]; GALNT12 (IntAct/BioGRID) [PMID 28514442, 33961781]; GALNT2 (BioGRID) [PMID 33961781]; GALNT4 (IntAct/BioGRID) [PMID 28514442, 33961781]; GALNT7 (IntAct/BioGRID) [PMID 28514442]; GAS6 (IntAct/BioGRID) [PMID 28514442, 33961781]; GINM1 (IntAct/BioGRID) [PMID 28514442, 33961781]; GLB1L2 (IntAct/BioGRID) [PMID 28514442, 33961781]; GMCL1 (IntAct/BioGRID) [PMID 25416956]; GPC4 (IntAct/BioGRID) [PMID 28514442, 33961781]; HLA-DRB1 (IntAct/BioGRID) [PMID 28514442, 33961781]; HNF4A (BIND) [PMID 14988562]; HSPA5 (IntAct/BioGRID) [PMID 28514442]; HTATIP2 (IntAct/BioGRID) [PMID 28514442, 33961781]; HYAL2 (IntAct/BioGRID) [PMID 28514442]; ICAM4 (IntAct/BioGRID) [PMID 28514442, 33961781]; LARGE2 (IntAct/BioGRID) [PMID 28514442, 33961781]; LMF2 (IntAct/BioGRID) [PMID 28514442, 33961781].
MPPE1 interacts with LRFN3 (IntAct/BioGRID) [PMID 28514442, 33961781]; LRP12 (IntAct/BioGRID) [PMID 28514442, 33961781]; LRRC3 (IntAct/BioGRID) [PMID 28514442, 33961781]; MR1 (IntAct/BioGRID) [PMID 28514442, 33961781]; MUCL1 (BioGRID) [PMID 26186194]; NXPE3 (IntAct/BioGRID) [PMID 28514442, 33961781]; PBXIP1 (IntAct/BioGRID) [PMID 28514442, 33961781]; PIGB (IntAct/BioGRID) [PMID 28514442, 33961781]; PLXNA2 (IntAct/BioGRID) [PMID 28514442, 33961781]; PLXNB2 (IntAct/BioGRID) [PMID 28514442]; POM121 (BioGRID) [PMID 33961781]; POM121C (BioGRID) [PMID 33961781]; POMT1 (IntAct/BioGRID) [PMID 28514442, 33961781]; POMT2 (IntAct/BioGRID) [PMID 28514442, 33961781]; SEMA6A (IntAct/BioGRID) [PMID 28514442, 33961781]; SPPL2B (IntAct/BioGRID) [PMID 28514442, 33961781]; SUN1 (IntAct/BioGRID) [PMID 28514442, 33961781]; SUN2 (IntAct/BioGRID) [PMID 28514442, 33961781]; SUSD1 (IntAct/BioGRID) [PMID 28514442, 33961781]; TMBIM6 (IntAct/BioGRID) [PMID 28514442]; TMEM132A (IntAct/BioGRID) [PMID 28514442]; TMEM186 (IntAct/BioGRID) [PMID 28514442, 33961781]; TMEM192 (IntAct/BioGRID) [PMID 28514442, 33961781]; TMEM214 (IntAct/BioGRID) [PMID 28514442, 33961781]; TMEM39A (IntAct/BioGRID) [PMID 28514442, 33961781].
MPPE1 interacts with TMEM59L (IntAct/BioGRID) [PMID 28514442, 33961781]; TXNDC15 (IntAct/BioGRID) [PMID 28514442]; UGT3A2 (IntAct/BioGRID) [PMID 28514442, 33961781]; UGT8 (IntAct/BioGRID) [PMID 28514442, 33961781]; USP30 (IntAct/BioGRID) [PMID 28514442]; UXS1 (IntAct/BioGRID) [PMID 28514442, 33961781]; ZNF426 (IntAct/BioGRID) [PMID 25416956].